# RNA Polymerase III Transcription Initiation

Organism: Homo sapiens
Source: Enrichr library Reactome Pathways 2024
Set type: genes taking part in a curated pathway
Resource: https://reactome.org/download-data

Genes (36):
SNAPC3, POLR1C, GTF3A, POLR3D, GTF3C1, POLR2H, POLR3H, TBP, SNAPC5, ZNF143, POLR3E, GTF3C2, SNAPC2, GTF3C6, POLR3K, GTF3C5, BRF2, POLR2K, GTF3C4, BRF1, SNAPC1, POLR2L, POU2F1, GTF3C3, POLR3A,
POLR2F, CRCP, POLR3C, POLR3F, POLR3G, POLR2E, POLR3GL, BDP1, POLR3B, POLR1D, SNAPC4
